Organism: Drosophila melanogaster
Source: FlyEnrichr library GO Biological Process GeneRIF Predicted zscore
Set type: genes predicted for the term from their co-expression with genes already linked to it

Genes (78):
N, ptc, Wnt5, DCP2, Lrt, how, Psi, Rac2, S, pon, knk, kug, en, grh, vn, Doc2, EcR, drl, Fak, tara, Wnt4, Inx2, nkd, Traf4, salm,
Dlish, Dg, fra, hth, hid, ed, Fas3, fj, wg, Src42A, Notum, fz, Antp, Nrx-IV, grn, sd, mew, ec, Nrg, T48, TBPH, noc, Inx3, Gli, ci,
bowl, ogre, AGO1, dlp, brk, 18w, mirr, PlexB, Tollo, emc, fz2, CtBP, jing, trn, tkv, hh, CrebA, mid, robo2, ft, shg, Cap-H2, gbb, hbs, sinu,
dally, uif, wnd

Gene list: fibroblast growth factor receptor signaling pathway (GO:0008543)
